Organism: Mus musculus
Source: DIANA-TarBase v9 (part 1 of 2)

Targets supported by HITS-CLIP (4570):
Bclaf1, Cops2, Nsd3, Anxa11, Med1, Vldlr, Rheb, Cd55, Lemd3, Wdhd1, Inpp5d, Aamp, Lck, Gtf2a2, Ldha, Tmem33, Uggt1, Mbnl2, Fyn, Xrn2, Adipor2, Ciz1, Ptges3l, Stt3a, Usp19,
Hikeshi, Ccdc88a, Pex19, Nfia, Akna, Pdpk1, Cldn4, Bptf, Agpat3, Pfkm, Tm9sf3, Agps, Slc7a8, Gskip, Vma22, Srsf6, Alg10, Ethe1, Rgmb, Mast4, Klhl15, Bltp1, Exoc4, Vcpip1, Polr2e,
Mmut, Zmym1, Slc30a5, Stx6, Cdkn1a, Ankrd50, Nmd3, Cmah, Tm9sf2, Klrk1, Litaf, Rragc, Calcrl, Armc8, Galnt11, Habp4, Abhd5, Zbtb5, Ap4b1, Themis, Cdh5, Foxn2, Zgpat, Rtn3, Sephs1,
Cdk14, Tspo, Hsd17b12, Daam1, Sema4c, Mybl1, Exosc7, Edem2, Cct5, H4c8, Hhat, Glmn, Ppp1r3c, Fasn, Cyfip2, Senp5, G6pc1, Gimap4, Rbm26, Knop1, Stx5a, Colec11, Zfp623, Epha2, Vps37b,
Stx7, Elob, Pam, Ap1ar, Dusp7, Ints13, Ehmt1, Jam2, Adam15, Zfp950, Aurkaip1, Mrpl39, Esyt1, Dcaf11, Dusp11, Zfp52, Tubb2a, Ptbp2, Kmt5b, Zfp462, Dcxr, Sbds, Lrba, Crhr2, Nadk,
Ppp1cb, Dffa, Slc39a9, Epm2a, Echdc1, Ppp3ca, Setx, Rptor, Dcp1a, Dtl, Slc25a40, Rab8b, Ahcyl1, Polr3f, Ppp1r18, Hnmt, Huwe1, Tmem167b, Matr3, Arid1a, Mlst8, Tob2, Gbp3, Zbtb18, 4833420G17Rik,
Gstt1, Napg, Itga7, Map3k4, Hnrnpd, Klf3, Slc23a1, Gpr174, Cnot6l, Stambp, Mrpl50, Cblb, Pogk, AI182371, Zfp91, Wdr3, Strip1, Cox10, Bfar, Ypel2, Rnf11, Slc38a2, Mrps30, Mrps23, Pex3,
Depdc5, Cers2, Cog2, Sesn3, Cdr2l, Stil, Mau2, Fam234a, Mgrn1, Tln1, Lias, Cpeb3, Uqcr11, Hnrnpa3, Mthfr, Nt5dc2, Phka2, Prps1, Cdk2, Ipo11, Fmn1, Dlgap4, Clock, Hyal2, Stxbp2,
Brd3, Zdhhc5, Gpld1, Rbm19, Spindoc, Sod1, Cd14, Pank2, Zfr, Psap, Chst11, Nfix, Smcr8, Ptger2, Arfgef2, Smg1, Tmem170, Nup62, Prr14l, Acer3, Slc17a7, Csde1, Gtf2a1, Ogdhl, Slc31a1,
Cdk12, Ncapg, Rasa2, Txnrd1, Pdia6, Madd, Ndufaf4, Mier3, Lpl, Eftud2, Rbbp5, Ercc6l2, Gna13, Gfod1, Cops6, Yod1, Clasp2, Wdfy3, Sft2d2, Utp6, Cd180, Phka1, Fhl1, Dcun1d2, Rnf114,
Ppp4c, Pak4, Oat, Unc50, Slc35a3, B4galt7, Dynll2, Bend4, Slc39a14, Rcor3, Rgp1, Xirp2, Khdc4, Gpatch2l, Brms1l, Csnk2a1-ps3, Avl9, Fam120a, Erap1, Arhgap12, Anxa3, Bcl11b, Acsl4, Ak4, Nck1,
Zfp948, Irf9, Imp4, Kat14, Cox11, Herc1, Ostm1, Ints7, Rnps1, Septin4, Wdr24, Ezh1, Lrp5, Elf2, Tor1aip2, Fam162a, Reln, Prxl2c, Tbc1d8b, Gpr107, Rprd1b, Adk, Tspan13, Pmaip1, Add3,
Lrp6, Jagn1, Ccdc117, Tars1, Lmna, Zfp280b, Aprt, Dcph1, Frrs1, Tgs1, Casz1, Oxr1, Anln, Slc25a51, Glb1, Acot12, Gm2a, Utp15, Mctp2, Aak1, Slc60a1, Cyp2c23, Siah1a, Ehd1, Sptbn1,
Ifnar1, Pim1, Ms4a4c, Dolpp1, Anxa7, Atp5f1b, Spp1, Kpna3, Borcs6, Pck1, Rtp3, Ankhd1, Arhgap18, Nr1d2, Bcas3, Cav1, Sqor, Zfp777, Srd5a1, Hgd, Actl6a, Klc2, Amfr, Mllt6, Serhl,
Pttg1, Aldh3a2, Dbt, Cd36, Qrsl1, Fbxo3, BC005537, Ca12, Zmiz2, Fam222a, Nlrp3, Ncor1, Elp5, Armc1, Pak2, Psmc4, Taf9b, Cpsf1, Chsy1, Rnf123, Herpud1, Yars1, Pold3, Prpf18, Slc37a2,
Smap1, Acp2, P2rx7, Alpk2, Aaas, Arhgef18, Fbxo31, Usp2, Auh, E2f8, Zfp24, Zbtb34, Swsap1, Dgcr2, Serpine1, Trdn, Smoc1, Rsad2, H2az2, Retreg3, Ddi2, Arl6ip1, Lrrc59, Stk40, Arid5b,
Tgfbi, Chac2, Fbxo38, Nmt2, G3bp2, Hr, Lsm12, Map2k4, Slc12a4, Utrn, Lmbrd2, Mrps12, Hspa14, Tnrc18, Ccar2, Tifa, Adar, Slc25a25, Tuba1c, Mup21, H4c16, Pals1, Tbl2, Tmx1, Emc6,
Cep83, Mosmo, Tmem229b, Kcnk5, Septin6, Rdh14, Cd93, Rnf38, Zcchc2, Slc27a5, Drg1, Fzd5, Elk4, Gabbr1, Focad, Mapre1, Psme3, Cdc42ep3, Rassf2, Psmc3, Ndrg4, Snx1, Smc1a, Ctsc, Smad3,
Atp6v0d1, Ldb3, Cacna1c, Nuf2, Tbc1d25, Exo1, Rnf141, Stk17b, Corin, Sgcg, Wdr76, Atad1, Hnrnpr, Kntc1, Rbm38, Acss2, Abl2, Capn2, Usp31, Zfp236, Cept1, Cirbp, Ttpa, Lin7c, Cep85l,
Arhgdib, Puf60, Ap1b1, Gpm6b, Dbnl, Tlcd4, Vps16, Zfp120, Sh3bp2, Prc1, Tceanc2, Psmb10, Pdk3, Eif4h, Parp4, Sri, Nup42, Palmd, Pigk, Pmpca, Mgst1, Cxcl12, Kyat3, Brcc3, Ptpn4,
Hipk3, Oxld1, Ccdc71l, Ralgapa1, Dnajb4, Gda, Golgb1, Zbtb35, Cert1, Bcl9l, Nsfl1c, Srxn1, Usp12, Stk39, Trp53bp1, Smim15, Marcksl1, Nus1, Ppard, Slc6a12, Fam199x, Kdm5b, Zfp281, Notch2, Plxna2,
Cyp2c29, Nf1, Hsd17b4, Plk4, Slc25a15, Pard6b, Sgms1, Aqr, Ccnd2, Lrtm1, Lamp1, Csnk1g3, Grk2, Lrig2, Tnfaip8l2, Scaf11, Birc2, Zmym5, Ptpa, Rbp4, Actr2, Uvrag, Ocln, Nol6, Tvp23b,
Prrc2b, Rnf2, Mrpl57, Cxxc5, Tdrd7, Mideas, Prkcd, Egfr, Il11ra1, Ass1, Plxnb2, Bach2, Mtr, Spns1, Dcaf17, Rbm25, Zfp280c, Ehd2, Tex2, Get3, Gdi1, Abitram, Lbr, Zfp275, Hic2,
Ogfod3, Camta1, Ttc3, Thrb, Unc13b, Klhl30, Stk35, Gimap8, Nrp2, Insr, Cnot9, Ube2g1, Smc4, Rhoa, Tmem127, Lima1, Cdyl2, Pecam1, Kcnh2, Zfyve1, Il15, Apc, Hnrnpul1, Snx6, Glul,
Cd74, Slc26a2, Ncapd2, Arrb2, Kcnk6, Cct2, Arl1, Hacl1, Il2rg, Api5, Il2ra, Colgalt1, Gpatch8, Rad9a, Hbp1, Specc1l, Kdm2b, Nop58, Id3, Pde3a, Smarca2, Tmub1, Eif4g3, Mob4, Pbrm1,
Prelid1, Selenop, Coro1b, Atf7, Ttll4, Rad51c, Dmtf1, Cln5, Slc9a8, Pdhb, Atp11c, Hnrnpm, Cmtr1, Ankrd44, Ldhb, Cd24a, Ipo9, Dyrk2, Por, Zeb1, Rab11fip2, Gclm, Tardbp, Tsr2, Prkca,
Siae, Mtfr1l, Glud1, Dnajb14, Pcmtd1, Them6, Plcxd2, Cct4, Far1, Commd3, Kantr, Dram2, Cox18, Bambi, Hps6, Mms22l, Znrf1, Slc25a12, Trib1, Trappc14, Man2a1, Bnip2, Hdac1, Rbm12, Scarb2,
Entpd7, Immt, Mta2, Mettl15, Fam133b, Bace1, Dock8, H2-Ob, Taf1, Hmgxb3, Cul5, Ppp2r5c, Notch1, Snx8, Papolg, Btbd2, Hey1, Met, Zbtb38, Aldh7a1, Ssh1, Adss1, Gin1, Rexo2, Gnpat,
Usp10, Ppp4r3a, Otud4, Kbtbd8, Ddx23, Herc2, Prrc2c, Fzd8, Ccdc50, Hspa4, Pa2g4, Fbxo5, Hipk2, Ddx1, Nfxl1, Mlh1, Obscn, Hey2, Zdhhc6, Nop10, Cdh2, Crot, Gng2, Chmp7, Tdp2,
Aadac, Stard7, Kbtbd2, Rhot2, Bola3, Foxo1, Zfp451, Dpp4, Haus2, Cd47, Kdm6b, Tox, Tpp2, Man2c1, Uap1l1, Gdap2, Sdc3, Gopc, Tnpo2, Ilk, Dpp7, Fbxw11, Vangl1, Parg, Vamp2,
Aass, C1galt1, Capns1, Unc93b1, Mybpc3, Rhou, Lars1, Usp8, Ugcg, Racgap1, Ski, Cnksr3, Arl5b, Yap1, Cdc27, Def6, Arsb, Lhfpl2, Nelfa, Aldh1a1, Tnik, Sec61b, Nfkbib, Spin1, Cdc42bpb,
F13b, Edc4, Miga1, Gpr22, Rtn4, Kcnk3, Map3k7, Fbxo30, Hnrnpu, Eef1a1, Trim25, Nrep, Pde4b, Pi4ka, Pdzd8, Myocd, Rps6ka1, Albfm1, Arfip2, Dsc2, Tgfbr1, Lgr4, Dip2c, Slfn3, Pccb,
Serinc1, Zfp580, Hyal1, Zfp609, Nrap, Txn2, Slc29a1, Eprs1, Mdm2, Ralb, Harbi1, Rorc, Frmd4b, Tfrc, Abca1, Mcm3, Uba2, Trappc9, Anp32a, Mapk14, Mib1, Sfmbt1, Creb3l2, Zfp655, Tmem63b,
Pnisr, Zyx, Elmod2, Setd1b, Cep162, Wipi1, Mrrf, Rbm39, Usp34, Abcb6, Fahd1, Naa16, Hspa13, Eif4a1, Tex30, Marveld1, Ube2o, Mat2a, Araf, Jak2, Ubr7, Mybbp1a, Tlr4, Stk24, Cd53,
Hnrnpa2b1, Rps9, B4galt1, Bbs12, Cdc42ep2, Rnf167, Dusp16, Trmt13, Pcdh7, Stc2, Gbp5, Zfp207, Cnn3, Rtf1, Iars2, Atpsckmt, Clcc1, Slc26a1, Tmem64, Zfp36l1, C3, Tigd2, Dgka, Eeig1, Amer1,
Rinl, Copa, Cyth4, Aco1, Zfp217, Mat2b, Bag3, Nfkbiz, Akap1, Sik3, Slco2a1, Mroh1, Pdpr, Agtpbp1, Lrrc8b, Fnip2, Arl6ip6, Ebp, Mtmr6, Tnnc1, Pum2, Slc25a24, Krt18, Aup1, Ampd2,
Ccng2, Efna1, Ppp6r3, Cdc34b, Akap11, Dctn5, Mup3, Spryd3, Serpind1, Poldip2, Myo18b, Rab6a, Naa50, Khnyn, Rras2, Oasl2, Ppid, Zmym3, Msl3, Pros1, Cfap20, Lpar6, Otud1, Fzd7, Snrpd1,
Arpp19, Sdhaf4, Pdk2, Paics, Hivep3, Ehbp1l1, Rnf216, Vegfb, Golga1, Lmf2, Slc4a4, Mob3a, Gpn1, Eri1, Atxn1l, Man1a2, Ier5, Tmc8, Polr2h, Krt6a, Cep170, Dlg1, Blm, Hat1, Ndrg3,
Atf7ip, Gtpbp8, Ube2f, Plekha2, Ing3, Tmem39a, Grk6, Nfkbie, Osbpl9, Dcun1d5, Dmxl1, Arhgef7, Fbxo45, Ganab, Rnf139, Cbl, Coro2a, Rdh13, Dennd6a, Scube2, Sec24d, Cog7, Mib2, Rell1, Dsp,
Zdhhc21, Pcx, Lnx2, Zfp141, Tal1, Zbtb44, Ano6, Rsrc1, Nrarp, Mknk1, Atp5f1a, Tnfsf8, Fas, Nbas, Ciapin1, Cebpa, Ncoa4, Hspa5, Hip1, Srsf9, Mmrn2, Lbh, Syngr2, Bank1, Pnkd,
Slc20a1, Nfat5, Cask, Snx30, Itgb6, Phaf1, Tuba1b, Ammecr1, Acsm1, Slc16a3, Lrif1, Zcchc3, Agxt2, Ptpn9, Prkcb, Tpd52l2, Wipf1, Itm2a, Smoc2, Wbp1l, Aqp1, Nbea, Ect2, Resf1, Ifi47,
Dnajc2, Pikfyve, Nr4a1, Fmr1, Sbno2, Smc2, Slc35b3, Mtss1, Fam234b, Cyp51, Psmb9, Brd2, Slc35d1, Dipk2a, Ist1, Slk, Atp11b, Tsr1, Tor1aip1, Cfl2, Rnf121, Dhx40, Slc12a7, Mafg, Mrpl11,
Midn, Adnp, Robo4, Zpr1, D030056L22Rik, Strbp, Ralbp1, Tlr13, Ap3d1, Tanc1, Nhlrc3, Fndc3a, Tbc1d30, Etnk1, Ilf3, Ddx3y, Gm42420, Rnf213, Dusp4, Fem1b, Psd3, Rad21, Bcl10, Eml2, E2f7,
Mtap, Zfyve21, Srp9, Ifitm2, Mcc, Zfp362, Rxrb, Pex13, Dnm1l, Prnp, Lrr1, Ranbp6, Cybb, Slc38a4, Ctsd, Slc22a1, Pdlim5, Tasor, Mindy3, Msmo1, Ncoa6, Vapa, Stat5b, Ssx2ip, Vps52,
Rbbp6, Med27, Nemp1, Arl5a, Ttc17, Parp3, Dst, F3, Cpped1, Rfx7, Spi1, Synj1, Irf4, Fsd2, Brd1, Pcca, Ipcef1, Dnajc5, Klhdc1, Snd1, Arid4b, Map3k2, Desi2, Zcchc17, Naga,
Arhgap9, Nsd2, Zfp87, Xdh, Bcl6, Elp1, Pomk, Foxo3, Zcchc24, Shprh, Ap2b1, Vps13d, Mob1b, Hmgcl, Msh6, Sh2b3, Mrpl42, Fam91a1, Rnf217, Ero1b, Pitpnm2, Tbx3, Hyls1, Tns2, Nfatc3,
Ppp1r15b, Srgn, Cenatac, Zfp799, Septin11, Stau1, Gna11, Ttbk2, Dop1a, Khk, Trim56, Thrsp, Tgfbr2, Gnptab, Anxa5, Polr1b, Pcbp1, Btla, Gas2l3, Nelfb, Dnajb1, 1110059G10Rik, Vps39, Srek1, P2ry10,
Etfb, Atp6v1e1, Nprl2, Slc25a47, Hcfc1r1, Atl2, Mettl24, Usp15, Ranbp1, Rps6ka2, Plin4, Ypel3, Prkcq, Vwa8, Rimoc1, Psmb1, Rnf145, Scamp2, Apoh, Hmgcs1, Tshz3, Diaph1, Mmd, Spry2, H2bc18,
Cnot2, Stom, Eif4ebp2, Clic4, Nectin1, Dnah7a, Apmap, Pcmtd2, Plk2, Slc35g1, Map4, Laptm5, Stk4, Ndufaf7, Tle5, Cyfip1, BC035044, Prep, Cenpc1, Tax1bp1, Cul2, Tnip3, Ptbp1, Trim33, Cct8,
Pafah1b1, Tbl1xr1, Dcaf5, Srebf1, Wasl, Abi2, Klhl24, Smc5, Sort1, Prex2, Abhd3, Kif11, Twf1, Nod1, Josd1, Tapbp, St8sia1, Zfp382, Prlr, B4galt6, Arvcf, Polm, Dus4l, Pbdc1, Lrrc1,
Helz2, Suv39h2, Mpp2, Fbxo8, Bmf, Gpi1, Cops5, Plek, Ascc3, Chpt1, Dnajc10, Slc12a2, Tnks2, Nrp1, Masp1, Capza2, Zfp445, Clk2, Hip1r, Cnot1, Cd3g, Cyb5r3, Gzf1, Edem1, Snrnp200,
Cmpk2, Pak1, Vps13c, Scamp1, Nfkbia, Trim21, Ets2, Aldoa, Oxnad1, Trim8, Grb7, Pask, P2ry1, Bloc1s4, Popdc2, Cbfb, Dcun1d3, Ndufb10, Tmem131, Cnst, Comt, Syne1, Zbtb33, Peds1, Arl6ip5,
Ctdspl2, Exph5, Cyb5b, Itih3, Rnf149, Srp72, Zcchc14, Cyp2a5, Enah, D16Ertd472e, Tomm40, Prkcsh, Arl4a, Plaa, Mki67, Ubqln1, Dnmt3a, Exosc8, Tmco4, Tex10, Melk, Fntb, Crlf3, Dop1b, Mtmr10,
P3h1, Fxr1, Rb1cc1, Tmpo, Selenok, Nr3c1, Rab35, Hemk1, Pogz, Rbm24, Pdcd6, Zfp827, Trim30a, Myo9a, Ccr5, Slc16a10, Ppp1r3a, Ssb, Nup98, Ercc6, Atf1, Ska2, Pltp, Leprot, Med30,
Cep97, Cip2a, Bltp3b, Slc27a1, Adss2, Camta2, Kat7, Eif3c, Acaa2, Tmem230, Ift52, Fam107b, Tmem87b, Ctdnep1, Gpsm2, Rpa1, Ing4, Apon, Sec16a, Krr1, Arhgap30, Hif1a, Iws1, Tnks, Clint1,
Arih1, Tmco1, Atp6v1a, Nxf1, Hells, Epha1, Cdc73, Paip1, Galt, Sigmar1, Slc6a8, Trio, Adprm, Nfatc1, St3gal1, Ripk2, Bap1, Hsp90b1, Sec22b, Coq9, Rsc1a1, Dhx35, Trnau1ap, Ube2k, Lman2,
Cdc42se2, Sub1, Sh3gl3, Paip2, Cyp4v3, Tet3, Spag9, Stap1, Rpn1, Acot9, Bora, Plekho2, Rabgap1, Nom1, Lsm4, Nucb2, Psmd8, Galnt6, Naca, Kdm7a, Slc10a7, Slc22a3, Slc6a6, Phc3, Ndst1,
Pik3r1, Tab2, 6430548M08Rik, Gpr171, Slc26a11, Mcfd2, Msn, Setd5, Mtmr4, Serbp1, Sdcbp, Senp3, Top2a, Prkar2a, Crim1, Usb1, D5Ertd579e, Yipf5, Csnk2b, Dcaf8, Pot1b, Sipa1, Nudt2, Lysmd4, Dlgap5,
Col8a1, Irf1, Epn1, Bcl9, Dcaf6, Ubiad1, Ap1g1, Gimap3, Dock10, Fbxl3, Septin7, Atad5, Usp3, Ddt, Dennd1a, Gnl3l, Tcf25, Med12l, Supt20, Myo18a, Xpo6, Eef1a2, Bmp2k, Uba1, Steap3,
Zdhhc18, Klf9, Arpc4, Siah2, Zfp60, Sun1, Sulf2, Atg14, Gm43302, Pds5a, Med13l, Cs, Usp24, Lsm14b, Trps1, Pkp4, Top2b, Lef1, Sp3, Prdm1, Myo9b, 4921524J17Rik, Cdyl, Asns, Prune2,
Mapk1, Smad2, Tm9sf1, Tecrl, Slc30a1, Znrf2, Xpr1, Pnpla2, Zfp54, Smarca5, Itsn1, Zbtb37, Itsn2, Pnpt1, Sox4, Nt5c2, Eml4, Tent4a, Nr1d1, Setd2, Tank, Xpo1, Mrpl28, Noct, Gpx3,
Il6st, Yme1l1, Pygm, Grsf1, Kctd12, Nav1, Mrpl1, Dstn, Tmem234, Ak3, Ndufa1, Prkar1a, Dido1, Cmtr2, Gnai3, Frs2, Vps45, Enox2, Anapc11, Zfp407, Slc25a37, Ugt2b1, Nr6a1, Mapk1ip1l, Pfdn2,
Crem, Ssh2, Chchd7, Casp2, Ikzf5, Zfp26, Ccpg1, Mnat1, Zfp521, Sgk1, Fem1c, Mak16, Preb, Celf2, Slc37a3, Art2b, Fam76b, Nrip1, Adi1, 1110002E22Rik, Map3k20, Hipk1, Sppl2a, Ptpn22, Nipsnap1,
Rnf24, Tasor2, Rgs1, Trp53inp2, Cops7a, Mlycd, Svil, Slc75a1, Stat3, Aga, Ppp1r37, Atp6v1c1, Slc49a4, Sall1, Itih2, Itga5, Glcci1, Ankrd12, Atg16l1, Depp1, Cenpw, Esf1, Plcb2, Arnt, Nrros,
Tcf7, Stat6, Rab7, Slc72a1, H4c9, Plagl1, Fam8a1, Cdip1, Nckap1l, Castor2, Smarcad1, Wnk2, Abi1, Ddost, Chp1, Fnip1, Itpripl2, Ggnbp2, Nap1l4, Zap70, Cxadr, Nup155, Gbp7, Prdx4, Dennd4b,
Hdac2, Coil, Cytip, B4galt5, Fbxw7, Dnajc16, Sirt1, Gse1, Bcl3, Prepl, Nup93, Cyld, Ier2, Tox4, Pcdh17, Kdelr1, Plpp2, Mlec, Il12rb2, Npc1, Ghitm, Pgrmc1, Mppe1, Plin2, Tti1,
Tmem167, Ss18l1, Pitpna, Tpm1, Ccr4, Il7r, Dhx37, Ttn, C4bp, Dvl3, Ces1e, Mylk, Ado, Ctsh, Hectd2, Nipbl, Apeh, Zfp839, Cryz, Stau2, Hmox1, Gucy1a1, Fyttd1, Tmem39b, Mtfr1,
Smim30, 9530068E07Rik, Cysltr1, Ahsg, Ptp4a2, Inpp5b, Top1, Psmd14, Gdi2, Gak, Abhd13, Plec, Zbtb11, Map7d1, Pmm2, Fgl1, Cmas, Fos, Fosl2, Kdm5c, Ezh2, Cmya5, Dnase1l1, Vcl, Pdgfrb,
Lonrf1, Smox, Skp1, Tmem183a, Emg1, Rnpep, Smim7, AU040320, Rilp, Zfp963, Ptgds, Gys1, Slc9a6, Stab1, Speg, Creld2, Saraf, Caprin1, Arhgef6, Ppp2r5a, Vegfa, Masp2, Ecpas, Zfp35, Dazap1,
Shld2, Vamp3, Ythdf1, Dusp6, Timp2, Smyd1, Zmym2, Stra6l, Dact1, Calm1, Snx3, Ctla4, Cry2, Snrk, Trafd1, Pfkfb1, Aven, Arhgap19, Nbeal1, Dok7, Glyr1, Lrp1, Plk3, Atp13a3, Gcn1,
Gck, Lyst, Ociad1, Dtwd2, 1110004F10Rik, Ammecr1l, Atp5f1c, Pard3, Fam117a, Luc7l3, Zfp729b, Nme1, Nfrkb, Tmbim6, Pfkp, Sorl1, Cpne1, Bace2, Tmf1, Golt1b, Vps26a, Ccar1, Ccdc6, Apbb2, Cdan1,
Jrkl, Rsbn1, Ankib1, Psme4, Bcat1, Cd200, Rin2, Sorbs1, Sephs2, Rreb1, Pcgf5, Abhd17c, Yipf6, Kmo, Fanci, Ikzf1, Lpcat3, Ctnna3, Cfl1, Pnpla6, L3mbtl3, Tdo2, Rnf146, Zfp652, Dmgdh,
Kansl1, Pknox1, Prdx6, Slc41a2, Cibar1, Tlcd3a, Hypk, Srgap2, Sf3b1, Srd5a3, Gprin3, Bclaf3, Supt6, Zfp622, Igsf9, Abat, Arfgap3, Mapk8ip3, Ptpn23, Sbno1, Cyth3, Ripor2, Traf3ip2, Capza1, Dph2,
Etfbkmt, Mto1, Gpt2, Spr, Mb21d2, Slc11a2, Trak1, Add1, Qars1, Adrb2, Cyp2a12, Ppargc1a, AI597479, Trim26, Ly6e, Itih4, Retreg1, Crybg3, Col1a2, Polr3c, Mrps22, Clptm1, Dock4, Cdc37, Tnfrsf9,
Idh2, Gfpt1, Qki, Psme1, Nup153, Snhg4, Fanca, Rbm27, Irs2, Uqcrc2, Plcl2, Slc4a7, Zfp831, Samm50, Mgat4a, Cast, Gtf2i, Dicer1, Snrnp27, Ccdc126, Asph, Itga6, Jade1, Acaca, Dpm1,
Susd3, Sestd1, Zbtb6, Kif1b, Amacr, Ncapg2, Vti1b, Tial1, Erbb3, Carmil1, Rbm15, Cbx7, Hcfc2, Mtdh, Synrg, Ptpra, Gga3, Tmem50b, Itga4, Spcs2, Slc30a7, Cd82, Surf1, Gulo, Clcn5,
Aff4, Fbxo40, Rwdd4a, Tmem60, Pgm1, Tsen34, Tmed4, Ifitm10, Lman1, Sidt2, Metap2, Cbfa2t2, Spib, Gga2, Eif4g2, Exoc6, Tbl1x, Pip4k2b, Mttp, Asb11, Cers6, Cd59a, Hnrnpc, Mms19, mt-Nd1,
Mrpl13, Git2, Epha4, Tmem19, Vcf1, Gcnt1, Mtif2, Spdl1, Ipo5, Mettl8, Fastkd1, Parvb, Slc5a6, Pla2g12b, Pced1a, Rnf138, Dnase2a, Gm49368, Camsap1, Rmnd5b, Cab39, Azin1, Zbtb10, Cmtm7, Gnaq,
Ogt, Chst12, Net1, Gmnn, Rchy1, Tbc1d14, Prf1, Zmynd8, Slc25a17, Alkbh1, Coro1c, R3hdm1, Wwp1, Rrn3, Pwp2, Acss1, Sncg, Pus3, Shroom3, Zfp148, Pex11a, Ash2l, Zbtb41, Ube2h, Obi1,
Tmcc1, Adck1, Rsu1, Atp9b, Lpin2, Wdr82, Spred1, Sema4a, Pigp, Adgrl1, Fam110c, Nhlrc2, Arhgef11, Pprc1, Slc1a5, Pdcd11, Scyl2, Krcc1, Gchfr, Igtp, Dolk, Hibadh, Neurl1b, Erbin, Nabp1,
Ccnh, Zfp318, Ptpn1, Jrk, Tmem164, Ubqln4, Zkscan1, Eaf1, Ccn2, Psma2, Gramd2b, Ifi27l2a, Actb, Pdhx, Abcb11, Il4ra, Nhsl2, P4ha2, Cav2, Camk2d, Katnbl1, Garre1, Txndc12, Rmdn1, Dip2b,
Reep1, Gapvd1, Kat2a, Leo1, Tacc1, Tle4, Pes1, Kpna6, Slc10a1, Spen, Rlim, Rpl8, Utp23, Vps13b, Adcy5, Magt1, Ralgapa2, Slc37a1, Ar, Nipa2, Acaa1a, Stxbp1, Rasgrp3, Brwd1, Nisch,
Osbpl1a, Ap3b1, Gcdh, Shcbp1, Klf13, Cdca8, Cuta, Stim1, Nfic, Flvcr1, Iffo2, Rcn2, Pkn1, Kmt5a, Wnk1, Specc1, Oaf, Usp14, Sptan1, Agfg2, Anxa6, Adh5, Aspscr1, Itgb1bp2, Wdr55,
Tut7, Nsdhl, Acat3, Otud3, Sdc4, Cadm1, Sgcb, Sar1a, Calcoco1, Tes, Bik, Atxn1, Lgals3, Fuca2, Rassf5, Plpbp, Rasal3, Ccdc3, Hyi, Ctsb, 6030458C11Rik, Tmem273, Rnpepl1, Hbegf, Ndufa9,
Trappc10, Myom1, Sumo3, Slco1b2, Lrrk2, P2ry10b, Casp3, Naglu, Bsdc1, Slmap, Fbxw2, Trim55, Slc16a12, Pcgf6, Ccni, Stx16, Dixdc1, Polr1e, Yeats4, Vgll4, Azgp1, Mims1, Tle3, Hmbs, Srrm2,
Mcmbp, Ddhd1, Mmp15, Cggbp1, Ankrd10, Gramd1b, Blcap, Kdm3a, Bahd1, Mta1, Micall1, Scd2, Hpse, Nktr, Ubn2, Tbc1d20, Ucp2, Pde5a, Shisa5, Jak1, Ppp2r2a, Eef2k, Zfp213, Cd81, Klf6,
Casc3, Bloc1s5, Tecpr1, G2e3, Scrn3, Cabin1, Gmip, Vezf1, Klhl31, Gk, Vim, Akr1c12, Pald1, Chd2, Ubash3a, Zfp951, Rac1, Acadsb, Zyg11b, Cuedc1, Rps14, Sfmbt2, Eloa, Ncoa1, Arf2,
Fkbp5, Plekhm3, Tgfbr3, Ctbp1, Ptpn5, Zfc3h1, Pde4dip, Hnrnpa0, Scn4a, Pgp, Ctsf, Snx33, Snx5, Tent5a, Elf1, Ngly1, Mogs, Mars2, Usp20, Sh3d19, Jag1, Nacc2, Ifngr2, Mgat1, Zbtb4,
Unc5b, Nos2, Tnfsf9, Eml3, Pip5k1a, Ttc1, Tmem59, Dhx15, Patl1, Surf6, Xpot, Noa1, Exoc5, Atf6, Pola1, Gls, Cope, Lipe, Camkk2, Tuba4a, Ptpn11, Ei24, Mga, Foxj3, Abhd17b,
Smg7, Terf2ip, Calr, Ptpn3, Cdk18, Dpm3, Flna, Postn, Nqo1, Rpl34, Ctdsp1, Znhit6, Zfp644, Cpe, Celf1, Msrb3, Ttc14, Fem1a, Trp53inp1, Fga, Capzb, Relch, Ikbkg, Ccdc141, Coq6,
Ube2b, Tmem106b, Fzd6, Hsdl1, Anxa4, Rbm43, Utp18, Zbtb7a, Patj, Orc2, Nfyc, Igf2r, Lamp2, Sec24c, Gpam, St13, Uty, Rpf1, 2310022A10Rik, Spata2, Pkm, Gbe1, Hexa, Tnfsf4, Clcn3,
Mbp, Pitpnc1, Dmxl2, Setbp1, Erp44, Pdia3, Ap1s1, Peli1, M6pr, Wrn, Ints10, Mpnd, Ift172, Inhba, Tsc1, Fchsd2, Epg5, Phactr2, Oxct1, Trpc4ap, Mtmr12, Ypel5, Rbm12b2, Gramd1c, Slc10a3,
Dapp1, Tmed9, Grap2, Maged1, Treml6, Kmt2e, Fam161b, Sart1, Fam117b, Brwd3, Derl2, Sgms2, Phtf2, Frmd8, Taf4, Rabac1, Rgl2, Hmgn1, Ky, Dnaja4, Fbxl20, Vasn, Coq5, Mbd6, Rai2,
Hycc2, Tgoln1, Ankrd49, Birc6, Tob1, Wasf2, Ubl3, Fig4, Gpr21, Bloc1s6, Ucp3, Atp1b3, Fech, Gstt2, Gimap1, Rnd3, Ndc1, Mdfic, Kars1, Abhd15, Tiprl, Impa1, Rab11a, Reck, Knl1,
Dsel, Eya3, Zfp248, Zfp455, Vtn, A130010J15Rik, Rbms1, Cdin1, Foxred1, Dmd, Insig2, Ino80d, Slc43a2, Slc1a2, Tnfrsf11a, Fbxw8, Gfra1, Tspan12, Flcn, Sec11c, Sh3pxd2b, Nnt, Tbck, Lgmn, Ppp1r9b,
Foxp4, Macroh2a1, Rps6ka3, Nat10, Zpbp, Slain2, Slc39a3, Kidins220, Brca1, Wdr74, Cd3e, Abcg1, Fbxo28, Xpc, BC031181, Cdkn2c, Ctc1, Pigf, Zdhhc16, Usp9x, Cdc42, Srpra, Mr1, Jun, Trappc12

microRNA: mmu-miR-191-5p
